SPSB3
Homo sapiens, Harmonizome dataset Pathway Commons Protein-Protein Interactions

splA/ryanodine receptor domain and SOCS box containing 3.  (NCBI Entrez Gene Database, 90864)

Link: http://www.ncbi.nlm.nih.gov/gene/90864
Set type: interacting protein
Association: protein-protein associations from low-throughput or high-throughput protein-protein interaction data
Measurement: association by data aggregation

Genes (7):
CSNK2B, CUL5, ELOC, HSP90AA1, HSP90AB1, MET, UBC
